Organism: Mus musculus
Source: MSigDB 2026.2.Mm, Mammalian Phenotype Ontology

Members (6):
Gnrhr, Kiss1r, Lepr, Mab21l1, Nhlh2, Ptch1

Gene set: MP_SMALL_MALE_PREPUTIAL_GLAND
reduced size of the sebaceous glands of the corona and neck of the glans penis
Exact source: MP:0002716
